Set: TBP
Species: Homo sapiens
Database: Harmonizome dataset KEA Substrates of Kinases
Description: TATA box binding protein. Initiation of transcription by RNA polymerase II requires the activities of more than 70 polypeptides. The protein that coordinates these activities is transcription factor IID (TFIID), which binds to the core promoter to position the polymerase properly, serves as the scaffold for assembly of the remainder of the transcription complex, and acts as a channel for regulatory signals. TFIID is composed of the TATA-binding protein (TBP) and a group of evolutionarily conserved proteins known as TBP-associated factors or TAFs. TAFs may participate in basal transcription, serve as coactivators, function in promoter recognition or modify general transcription factors (GTFs) to facilitate complex assembly and transcription initiation. This gene encodes TBP, the TATA-binding protein. A distinctive feature of TBP is a long string of glutamines in the N-terminus. This region of the protein modulates the DNA binding activity of the C terminus, and modulation of DNA binding affects the rate of transcription complex formation and initiation of transcription. The number of CAG repeats encoding the polyglutamine tract is usually 32-39, and expansion of the number of repeats increases the length of the polyglutamine string and is associated with spinocerebellar ataxia 17, a neurodegenerative disorder classified as a polyglutamine disease. Two transcript variants encoding different isoforms have been found for this gene. [provided by RefSeq, Feb 2010] (NCBI Entrez Gene Database, 6908)
Link: http://www.ncbi.nlm.nih.gov/gene/6908
Set type: kinase
Association: substrate-kinase associations from low-throughput or high-throughput phosphoproteomics data
Measurement: association by data aggregation

Genes (1):
GTF2A1
